Alveolar pneumocyte Type II, Lung
Mus musculus, CellMarker 2.0

Papers: Building and Regenerating the Lung Cell by Cell. Physiological reviews 2019 (PMID 30427276) | Transcriptional control of lung alveolar type 1 cell development and maintenance by NK homeobox 2-1. Proceedings of the National Academy of Sciences of the United States of America 2019 (PMID 31548395) | Inflammatory Signals Induce AT2 Cell-Derived Damage-Associated Transient Progenitors that Mediate Alveolar Regeneration. Cell stem cell 2020 (PMID 32750316) | Organoids Model Transcriptional Hallmarks of Oncogenic KRAS Activation in Lung Epithelial Progenitor Cells. Cell stem cell 2020 (PMID 32891189)
Tissue: Lung
Condition: normal

Marker genes (47):
- Ppbp (pro-platelet basic protein): experiment (PMID 32891189)
- Cbr2 (carbonyl reductase 2): experiment (PMID 32891189)
- Irx1 (Iroquois homeobox 1): experiment (PMID 32891189)
- Napsa (napsin A aspartic peptidase): experiment (PMID 32891189)
- Nkx2-1 (NK2 homeobox 1): experiment (PMID 32891189)
- Egfl6 (EGF-like-domain, multiple 6): experiment (PMID 32891189)
- Crlf1 (cytokine receptor-like factor 1): experiment (PMID 32891189)
- Pigr (polymeric immunoglobulin receptor): experiment (PMID 32891189)
- Lyz1 (lysozyme 1): experiment (PMID 32891189)
- Abca3 (ATP-binding cassette, sub-family A member 3): experiment (PMID 32891189)
- Soat1 (sterol O-acyltransferase 1): experiment (PMID 32891189)
- Lamp3 (lysosomal-associated membrane protein 3): experiment (PMID 31548395, 32891189)
- Cd59a (CD59a antigen): experiment (PMID 32891189)
- Etv5 (ets variant 5): experiment (PMID 32891189)
- S100g (S100 calcium binding protein G): experiment (PMID 32891189)
- Sdc1 (syndecan 1): experiment (PMID 32891189)
- Cebpa (CCAAT/enhancer binding protein alpha): experiment (PMID 32891189)
- Ager (advanced glycosylation end product-specific receptor): experiment (PMID 32891189)
- Lrg1 (leucine-rich alpha-2-glycoprotein 1): experiment (PMID 32891189)
- Pgc (progastricsin (pepsinogen C)): experiment (PMID 32891189)
- Cxcl15 (C-X-C motif chemokine ligand 15): experiment (PMID 32891189)
- Lyz2 (lysozyme 2): experiment (PMID 32750316)
- Cxcl2 (C-X-C motif chemokine ligand 2): experiment (PMID 32891189)
- Abcd3 (ATP-binding cassette, sub-family D member 3): experiment (PMID 32891189)
- Sftpb (surfactant associated protein B): experiment (PMID 32891189)
- Adgrf5 (adhesion G protein-coupled receptor F5): experiment (PMID 32891189)
- H2-Q6 (histocompatibility 2, Q region locus 6): experiment (PMID 32891189)
- Ppp1r14c (protein phosphatase 1, regulatory inhibitor subunit 14C): experiment (PMID 32891189)
- Cldn18 (claudin 18): experiment (PMID 32891189)
- Slc34a2 (solute carrier family 34 (sodium phosphate), member 2): experiment (PMID 32891189)
- Inmt (indolethylamine N-methyltransferase): experiment (PMID 32891189)
- Sftpa1 (surfactant associated protein A1): experiment (PMID 32891189)
- Ctnnd1 (catenin delta 1): experiment (PMID 32891189)
- Sfta2 (surfactant associated 2): experiment (PMID 32891189)
- Il1b (interleukin 1 beta): experiment (PMID 32891189)
- Lpcat1 (lysophosphatidylcholine acyltransferase 1): experiment (PMID 32891189)
- Wfdc17 (WAP four-disulfide core domain 17): experiment (PMID 32891189)
- Nrn1 (neuritin 1): experiment (PMID 32891189)
- Scarb1 (scavenger receptor class B, member 1): reported as CD36; experiment (PMID 32891189)
- Scd1 (stearoyl-Coenzyme A desaturase 1): experiment (PMID 32891189)
- Muc1 (mucin 1, transmembrane): experiment (PMID 32891189)
- Cxcr2 (C-X-C motif chemokine receptor 2): experiment (PMID 32891189)
- Ddx3y (DEAD box helicase 3, Y-linked): experiment (PMID 32891189)
- Runx3 (runt related transcription factor 3): experiment (PMID 32891189)
- Sftpd (surfactant associated protein D): experiment (PMID 32891189)
- Ly6i (lymphocyte antigen 6 family member I): experiment (PMID 32891189)
- Sftpc (surfactant associated protein C): experiment (PMID 32891189)
